cystic echinococcosis
Homo sapiens, Rat Genome Database disease ontology annotations

An echinococcosis that is caused by the larvae of Echinococcus granulosus. Hepatic involvement can result in abdominal pain, a mass in the hepatic area, and biliary duct obstruction. Pulmonary involvement can produce chest pain, cough, and hemoptysis. Rupture of the cysts produce fever, urticaria, eosinophilia, and anaphylactic shock, as well as cyst dissemination. Brain, bone, heart can also be infected.

Identifier: DOID:1495
Synonyms: echinococcus granulosus; echinococcus granulosus infection; echinococcus granulosus infection of lung; echinococcus granulosus infection of thyroid; echinococcus granulosus infectious disease; echinococcus granulosus infectious disease of liver
Parent terms: is a bone disease; is a heart disease; is a echinococcosis; is a liver disease; is a lung disease; is a brain disease
Evidence codes: HDA high-throughput direct assay; IAGP association of genotype and phenotype; IEP expression pattern

Genes annotated directly (6):
- HBA2 (hemoglobin subunit alpha 2): treatment, HDA PMID:33786043
- HLA-DQB1 (major histocompatibility complex, class II, DQ beta 1): IAGP PMID:22308705
- HLA-DRB1 (major histocompatibility complex, class II, DR beta 1): IAGP PMID:22308705
- IL4 (interleukin 4): treatment, IEP PMID:25726962
- TLR2 (toll like receptor 2): IEP PMID:21923667 | disease progression, IAGP PMID:31437685
- TLR4 (toll like receptor 4): IEP PMID:21923667
